DDIT3 (DNA damage inducible transcript 3)
Homo sapiens, ChEA3 tissue library, cervix

Content: genes co-expressed with the factor in samples of this tissue

Co-expressed genes (300):
SAT1, NFKBID, JMJD1C, HPS5, PLK3, KCNN1, CPT1C, HTR7P1, ARL4A, OSER1, USP15, TTC32, IER5, CNOT2, H3-3B, CYP4F8, FXN, ZNG1B, GRM6, TBC1D7, C9orf72, ARHGAP15, CASP16P, FCER1G, ETFBKMT,
FCRL2, SRSF7, NFKBIZ, TANK, HSPA6, RPS18P12, FBXO6, AKAP6, IL2RG, P2RX4, NOP10, PLEK, ZNG1E, BCL2L15, TMEM50B, FCAR, RAPGEF2, LY96, CTC-338M12.13, ADGRE3, FAM74A4, OSBPL6, PIK3AP1, ACSL1, ATG3,
BNIP3P28, ING3, ZNF708, RP11-209M4.1, RPL21P126, BTBD19, PNPLA8, ITGAX, MAFF, AC016739.2, CLEC7A, AQP9, SLC25A21, RP11-570L14.1, TFEC, RP11-1348G14.1, SPINK1, RNF13, CCNH, CLEC4E, EVI2A, BMPR1B, DPYSL5, PBOV1, ARHGAP26,
HAMP, SLC25A33, IGSF6, SS18L2, RP11-244J10.1, MANSC1, EIF1B, CATIP, CLEC4D, TBC1D12, CTC-539A10.7, APOBEC3D, CXCL5, SLAMF9, SNX10, LRRC37A9P, BCL2A1, CLEC2B, TREM1, MTRNR2L3, ZNF267, RP11-203F10.6, RNF149, LRRC56, PHACTR1,
AC090498.1, RP11-139K1.2, RPL22L1, NAMPT, CASP1, ATP5F1A, RASGEF1B, KLRB1, OFD1, Z97634.3, RP11-208P4.1, MRPS36P1, CWC25, PTPRE, S100A12, CADM1, GMFG, CREB5, AL513523.1, AL513523.2, CHORDC1, BLOC1S3, MARCO, IZUMO1, CCNB3P1,
GZF1, CAMK1, FAM133B, FPR1, CLECL1, MAPK8IP2, RPL21P11, AL592183.1, RP11-346I3.2, TLE4, CD48, CD53, AC012454.4, RP11-730A19.5, RIT1, SINHCAFP3, RNF181, AC006386.1, AC012005.1, FPR3, ARID4B, AC005480.1, LRRC69, RP11-745O10.4, CCL22,
ANKRD28, S100A8, ATF7IP2, GVINP1, RP11-597G23.1, RSRC2, NR5A2, KCNJ2, ADAMDEC1, DNAJC18, RP11-731J8.1, FGR, CEP83, SLC9A4, SERPINA1, ACKR2, CCRL2, RP11-382D8.5, RPL7P41, CTB-167G5.6, LILRA3, CPVL, HERPUD1, STOML1, MT1G,
DCP2, RP11-1046B16.1, MTND2P12, NSMAF, GRIN2B, RP11-44F14.1, LILRA6, FCGR3B, RP11-809N15.3, UBBP4, CARD16, LMNTD1, SRGN, AC069542.1, FBXO33, CSF3R, AIM2, APOC1, NCF2, MMP10, FTH1P10, CLEC4A, USP8, RASSF2, NR1I3,
LCP1, RGS2, UBE2W, AIF1, MAN1C1, FTH1P4, SCYL3, AC073055.2, SPP1, ISG20, EVI2B, NEUROD2, GPBP1, SCAPER, PTPRC, ALOX5AP, AC096775.2, NMI, CTSS, CCL3, EXOC6, CCR1, FUT1, ZPR1, HPSE,
GCA, SLAMF7, ELOC, CCL7, RP11-333E13.4, ATAD3C, ZNF599, FAM9C, SDCBP, NAMPTP1, EFCAB5, FGD4, TYROBP, DNAJB9, LIAS, HCLS1, C3orf62, AC005176.2, ZFAND2A, CAMK2B, SCN11A, TNFRSF1B, UBE2B, COXFA4L3, CD300E,
RAB8B, EFCAB12, PILRA, SELL, RP11-864N7.2, COX7A2, FCGR1BP, DGKB, SELENOK, CD86, NRBF2, COX17, CYTIP, LCMT2, ADM2, THNSL2, CACYBPP2, HLA-DMA, DERL2, RP11-310N16.1, CLXN, RESF1, ZFP14, AP000281.1, TNFAIP6,
DHRS9, CYSTM1, LILRB2, MEFV, PLAUR, DUSP2, LILRA2, CXCL16, SPRED3, MNDA, ZNF665, HAVCR2, GPR84, TNFSF13B, SESN2, LYST, AC016708.2, CLIC2, NSRP1, LYN, ZNF527, GIMAP1, NEDD4L, EGR2, CLEC12A
